Organism: Arabidopsis thaliana
Source: Gene Ontology annotations
Aspect: biological process
Evidence codes: IBA biological aspect of ancestor; IEA electronic annotation; IEP expression pattern; IMP mutant phenotype

Genes annotated directly (17):
- SIB1 (sigma factor binding protein 1): involved in, IEP PMID:11943170
- NDC1 (NAD(P)H dehydrogenase C1): involved in, IEP PMID:15333756; IEP PMID:21844348
- SIGE (sigma factor E): involved in, IEA
- SPA3 (SPA1-related 3): involved in, IBA
- PAC (pale cress protein (PAC)): involved in, IEP PMID:7919990; IBA
- HPR (hydroxypyruvate reductase): involved in, IEP PMID:19529821
- KOB1 (elongation defective 1 protein / ELD1 protein): involved in, IEP PMID:24995569
- SIG2 (RNApolymerase sigma subunit 2): involved in, IEP PMID:10555304; IMP PMID:11094163; IEP PMID:11959137; IEP PMID:9280303; 2 more
- SIGA (sigma factor A): involved in, IEP PMID:10555304; IEP PMID:11959137; IEP PMID:9280303; IEP PMID:9405719; 1 more
- SBE2.2 (starch branching enzyme 2.2): involved in, IEP; IEA
- SBE2.1 (starch branching enzyme 2.1): involved in, IEP; IEA
- PBCP (Protein phosphatase 2C family protein): acts upstream of or within, IMP PMID:22706287
- NDA1 (alternative NAD(P)H dehydrogenase 1): involved in, IEP PMID:15333756
- SIG4 (sigma factor 4): involved in, IEP PMID:11959137; IEA
- SIGC (RNApolymerase sigma-subunit C): involved in, IEP PMID:11959137; IEP PMID:9280303; IEP PMID:9405719; IEA
- SPA4 (SPA1-related 4): involved in, IBA
- SIGF (RNApolymerase sigma-subunit F): involved in, IMP PMID:15807777; IEA

Further genes annotated to more specific terms (121):
- COL3 (CONSTANS-like 3)
- AT4G28800 (basic helix-loop-helix (bHLH) DNA-binding superfamily protein)
- PHYC (phytochrome C)
- ARR7 (response regulator 7)
- KIN1 (stress-responsive protein (KIN1) / stress-induced protein (KIN1))
- DAG2 (Dof-type zinc finger DNA-binding family protein)
- PRR9 (pseudo-response regulator 9)
- CSD1 (copper/zinc superoxide dismutase 1)
- TOPP4 (type one serine/threonine protein phosphatase 4)
- PKS4 (phytochrome kinase substrate 4)
- WRR4 (Disease resistance protein (TIR-NBS-LRR class))
- PIL1 (phytochrome interacting factor 3-like 1)
- SPA1 (SPA (suppressor of phyA-105) protein family)
- CSD2 (copper/zinc superoxide dismutase 2)
- OST1 (Protein kinase superfamily protein)
- AT3G52740 (uncharacterized protein)
- SOUL-1 (SOUL heme-binding family protein)
- FHY1
- NDPK2 (nucleoside diphosphate kinase 2)
- PRR7 (pseudo-response regulator 7)
- RRC1 (RNA recognition motif (RRM)-containing protein)
- SEP1
- PRR3 (pseudo-response regulator 3)
- HFR1 (basic helix-loop-helix (bHLH) DNA-binding superfamily protein)
- PIF4 (phytochrome interacting factor 4)
- ELIP2 (Chlorophyll A-B binding family protein)
- TED4 (Plant heme oxygenase (decyclizing) family protein)
- AT2G22960 (alpha/beta-Hydrolases superfamily protein)
- ELIP1 (Chlorophyll A-B binding family protein)
- LEC1 (Histone superfamily protein)
- ckl4 (casein kinase I-like 4)
- LAF1 (myb domain protein 18)
- REV3 (recovery protein 3)
- AT3G06630 (protein kinase family protein)
- PHYE (phytochrome E)
- PHYB (phytochrome B)
- AT4G31200 (SWAP (Suppressor-of-White-APricot)/surp RNA-binding domain-containing protein)
- GHR1 (Leucine-rich receptor-like protein kinase family protein)
- SAC52 (Ribosomal protein L16p/L10e family protein)
- SEP2
- AT1G68240 (basic helix-loop-helix (bHLH) DNA-binding superfamily protein)
- AT1G64620 (Dof-type zinc finger DNA-binding family protein)
- HB-2 (homeobox protein 2)
- POLD3 (DNA-directed DNA polymerase)
- PHOT1 (phototropin 1)
- AFR (Galactose oxidase/kelch repeat superfamily protein)
- ETL1 (SNF2 domain-containing protein / helicase domain-containing protein)
- SHB1 (EXS (ERD1/XPR1/SYG1) family protein)
- PGR5 (proton gradient regulation 5)
- PHYD (phytochrome D)
- COR15A (cold-regulated 15a)
- HY5 (Basic-leucine zipper (bZIP) transcription factor family protein)
- PIF3 (phytochrome interacting factor 3)
- JAR1 (Auxin-responsive GH3 family protein)
- PHOT2 (phototropin 2)
- ZTL (Galactose oxidase/kelch repeat superfamily protein)
- GP ALPHA 1 (G protein alpha subunit 1)
- PTAC6 (plastid transcriptionally active 6)
- PKS2 (phytochrome kinase substrate 2)
- SCL21 (SCARECROW-like 21)
- AT4G28815 (basic helix-loop-helix (bHLH) DNA-binding superfamily protein)
- AT2G16365 (F-box family protein)
- TZP (zinc knuckle (CCHC-type) family protein)
- ARR6 (response regulator 6)
- PP5.2 (protein phosphatase 5.2)
- ELF3 (hydroxyproline-rich glycoprotein family protein)
- AT4G34550 (F-box protein)
- AT4G28811 (basic helix-loop-helix (bHLH) DNA-binding superfamily protein)
- ROC1 (rotamase CYP 1)
- AT2G42690 (alpha/beta-Hydrolases superfamily protein)
- ALC (basic helix-loop-helix (bHLH) DNA-binding superfamily protein)
- PP7 (serine/threonine phosphatase 7)
- PCC1 (pathogen and circadian controlled 1)
- CO (B-box type zinc finger protein with CCT domain-containing protein)
- RAX2 (Duplicated homeodomain-like superfamily protein)
- FKF1 (flavin-binding, kelch repeat, f box 1)
- PAPP2C (phytochrome-associated protein phosphatase type 2C)
- NPH4 (Transcriptional factor B3 family protein / auxin-responsive factor AUX/IAA-like protein)
- FAR1
- DRT111 (D111/G-patch domain-containing protein)
- ERCC1 (nucleotide repair protein)
- PHYA (phytochrome A)
- JAC1 (J-domain protein required for chloroplast accumulation response 1)
- PRN (pirin)
- FHY3 (far-red elongated hypocotyls 3)
- ELF4 (EARLY FLOWERING-like protein (DUF1313))
- PIL2 (phytochrome interacting factor 3-like 2)
- PFT1 (phytochrome and flowering time regulatory protein (PFT1))
- CRY2 (cryptochrome 2)
- AT1G18810 (phytochrome kinase substrate-like protein)
- GCR1 (G-protein-coupled receptor 1)
- NF-YA5 (nuclear factor Y, subunit A5)
- PRR5 (two-component response regulator-like protein)
- LKP2 (LOV KELCH protein 2)
- AT4G28790 (basic helix-loop-helix (bHLH) DNA-binding superfamily protein)
- BBX32 (B-box 32)
- HYH (HY5-homolog)
- SPA2 (SPA1-related 2)
- ckl3 (casein kinase I-like 3)
- PHR1
- PIL6 (phytochrome interacting factor 3-like 6)
- PAT1 (GRAS family transcription factor)
- NPH3 (Phototropic-responsive NPH3 family protein)
- ARR3 (response regulator 3)
- CSD3 (copper/zinc superoxide dismutase 3)
- RR5 (response regulator 5)
- SRR1 (sensitivity to red light reduced protein (SRR1))
- ARR4 (response regulator 4)
- HRB1 (Drought-responsive family protein)
- ARR15 (response regulator 15)
- PIL5 (phytochrome interacting factor 3-like 5)
- AT4G34280 (transducin family protein / WD-40 repeat family protein)
- CKB1 (casein kinase II beta chain 1)
- PSB27 (photosystem II family protein)
- CRY1 (cryptochrome 1)
- PKS1 (phytochrome kinase substrate 1)
- EID1 (F-box family protein)
- BBX18 (B-box zinc finger family protein)
- AT3G44450 (uncharacterized protein)
- DAG1 (Dof-type zinc finger DNA-binding family protein)
- AT1G62290 (Saposin-like aspartyl protease family protein)

GO term: cellular response to light stimulus
Any process that results in a change in state or activity of a cell (in terms of movement, secretion, enzyme production, gene expression, etc.) as a result of a light stimulus, electromagnetic radiation of wavelengths classified as infrared, visible or ultraviolet light.
Identifier: GO:0071482
Parent terms: is a response to light stimulus; is a cellular response to radiation
Child terms with annotated genes: cellular response to UV (18); cellular response to blue light (32); cellular response to light intensity (13); cellular response to red or far red light (76)
